Progesterone
Homo sapiens, Harmonizome dataset HMDB Metabolites of Enzymes

A C21-steroid hormone in which a pregnane skeleton carries oxo substituents at positions 3 and 20 and is unsaturated at C(4)-C(5). As a hormone, it is involved in the female menstrual cycle, pregnancy and embryogenesis of humans and other species. (Chemical Entities of Biological Interest Ontology, CHEBI_17026)

Link: http://www.hmdb.ca/metabolites/HMDB01830
Set type: metabolite
Association: protein-metabolite associations by manual literature curation
Measurement: association by literature curation

Genes (34):
- ABCB1 (ATP binding cassette subfamily B member 1)
- ABCB11 (ATP binding cassette subfamily B member 11)
- ABCC1 (ATP binding cassette subfamily C member 1 (ABCC1 blood group))
- AKR1D1 (aldo-keto reductase family 1 member D1)
- CYP11A1 (cytochrome P450 family 11 subfamily A member 1)
- CYP11B1 (cytochrome P450 family 11 subfamily B member 1)
- CYP11B2 (cytochrome P450 family 11 subfamily B member 2)
- CYP17A1 (cytochrome P450 family 17 subfamily A member 1)
- CYP1A1 (cytochrome P450 family 1 subfamily A member 1)
- CYP1A2 (cytochrome P450 family 1 subfamily A member 2)
- CYP1B1 (cytochrome P450 family 1 subfamily B member 1)
- CYP21A2 (cytochrome P450 family 21 subfamily A member 2)
- CYP2A6 (cytochrome P450 family 2 subfamily A member 6)
- CYP2C19 (cytochrome P450 family 2 subfamily C member 19)
- CYP2C8 (cytochrome P450 family 2 subfamily C member 8)
- CYP2C9 (cytochrome P450 family 2 subfamily C member 9)
- CYP2D6 (cytochrome P450 family 2 subfamily D member 6 (gene/pseudogene))
- CYP3A4 (cytochrome P450 family 3 subfamily A member 4)
- CYP3A5 (cytochrome P450 family 3 subfamily A member 5)
- CYP3A7 (cytochrome P450 family 3 subfamily A member 7)
- ESR1 (estrogen receptor 1)
- FKBP5 (FKBP prolyl isomerase 5)
- HSD3B1 (hydroxy-delta-5-steroid dehydrogenase, 3 beta- and steroid delta-isomerase 1)
- HSD3B2 (hydroxy-delta-5-steroid dehydrogenase, 3 beta- and steroid delta-isomerase 2)
- ITGB3BP (integrin subunit beta 3 binding protein)
- NR3C2 (nuclear receptor subfamily 3 group C member 2)
- PGR (progesterone receptor)
- PGRMC1 (progesterone receptor membrane component 1)
- PGRMC2 (progesterone receptor membrane component 2)
- PTGES3 (prostaglandin E synthase 3)
- SLC10A1 (solute carrier family 10 member 1)
- SLC22A1 (solute carrier family 22 member 1)
- SLC22A2 (solute carrier family 22 member 2)
- SLC22A3 (solute carrier family 22 member 3)
